GO term: skeletal muscle fiber differentiation
Species: Gallus gallus
Database: Gene Ontology annotations
Description: The process in which a relatively unspecialized cell acquires specialized features of a skeletal muscle fiber cell. Skeletal muscle fiber differentiation starts with myoblast fusion and the appearance of specific cell markers (this is the cell development step). Then individual skeletal muscle fibers fuse to form bigger myotubes and start to contract.
Identifier: GO:0098528
Parent terms: is a myotube differentiation; is a skeletal muscle cell differentiation
Aspect: biological process
Evidence codes: IEA electronic annotation

Genes annotated directly (1):
- SIX5 (SIX homeobox 5): involved in, IEA
